Organism: Caenorhabditis elegans
Source: Alliance of Genome Resources disease annotations
Evidence codes: IEA electronic annotation

Associated genes (1):
- Y56A3A.2 (Membrane-bound transcription factor site-2 protease): implicated via orthology, IEA based on MBTPS2 (Hsa)

Disease: osteogenesis imperfecta type 19
An osteogenesis imperfecta characterized by prenatal fractures and generalized osteopenia, with severe short stature in adulthood, variable scoliosis and pectal deformity, and marked anterior angulation of the tibia that has material basis in hemizygous mutation in MBTPS2 on chromosome Xp22.12.
Identifier: DOID:0111847
Synonyms: OI19; osteogenesis imperfecta type XIX
Parent terms: is a X-linked recessive disease; is a osteogenesis imperfecta
